D-glucose import across plasma membrane
Canis lupus familiaris, Gene Ontology annotations

The directed movement of D-glucose from outside of a cell, across the plasma membrane and into the cytosol.

Identifier: GO:0098708
Synonyms: glucose import across plasma membrane; glucose import into cell
Parent terms: is a hexose import across plasma membrane; is a D-glucose transmembrane transport
Child terms with annotated genes: glucose import in response to insulin stimulus (2)
Aspect: biological process
Evidence codes: IBA biological aspect of ancestor; IEA electronic annotation

Genes annotated directly: involved in, IBA (5):
SLC2A1, SLC2A2, SLC2A3, SLC2A9, SLC5A4

Genes annotated directly: involved in, IEA (5):
- PDZK1IP1 (PDZK1 interacting protein 1)
- RAB4B (RAB4B, member RAS oncogene family)
- SLC2A10 (solute carrier family 2 member 10)
- DHRS7C (dehydrogenase/reductase 7C)
- HNF1A (HNF1 homeobox A)

Further genes annotated to more specific terms (2):
- SLC2A4 (solute carrier family 2 member 4)
- ZDHHC7 (zinc finger DHHC-type palmitoyltransferase 7)
